# cerebellum lateral part mantle layer

Organism: Mus musculus
Source: Alliance of Genome Resources curated wild-type expression
Aspect: anatomical structure

Genes expressed here (4):
- Grin1 (glutamate receptor, ionotropic, NMDA1 (zeta 1)): (TS26, RNA in situ) PMID:7518474
- Grin2b (glutamate receptor, ionotropic, NMDA2B (epsilon 2)): (TS26, RNA in situ) PMID:7518474
- Grin2d (glutamate receptor, ionotropic, NMDA2D (epsilon 4)): (TS26, RNA in situ) PMID:7518474
- Slitrk5 (SLIT and NTRK-like family, member 5): (TS26, RNA in situ) PMID:19924824

Identifier: EMAPA:25084
Parent terms: part of cerebellum lateral part
